Organism: Homo sapiens
Source: miEAA, miRWalk GO mature

microRNAs (19):
hsa-miR-100-5p, hsa-miR-155-5p, hsa-miR-15b-5p, hsa-miR-16-5p, hsa-miR-186-5p, hsa-miR-18a-5p, hsa-miR-214-3p, hsa-miR-23b-3p, hsa-miR-26a-5p, hsa-miR-26b-5p, hsa-miR-320a-3p, hsa-miR-331-3p, hsa-miR-342-3p, hsa-miR-34a-5p, hsa-miR-378a-3p, hsa-miR-615-3p, hsa-miR-652-3p, hsa-miR-877-3p, hsa-miR-92a-3p

microRNA set: GO0007021 tubulin complex assembly
